actin filament polymerization
Aspergillus nidulans FGSC A4, Gene Ontology annotations

Assembly of actin filaments by the addition of actin monomers to a filament.

Identifier: GO:0030041
Synonyms: actin polymerization
Parent terms: is a actin polymerization or depolymerization; is a protein polymerization
Aspect: biological process
Evidence codes: IBA biological aspect of ancestor; IEA electronic annotation

Genes annotated directly (4):
- ANIA_00306 (actin-related protein 2/3 complex subunit 2): involved in, IBA; IEA
- ANIA_00140 (actin-related protein 3): involved in, IEA
- ANIA_08698 (actin-related protein 2/3 complex subunit 4 family protein): involved in, IEA
- pfy1 (profilin): involved in, IEA
